Vinca minor: curated Gene Ontology annotations
Source: UniProt-GOA
Evidence codes: IDA direct assay

cytosol (cellular component, GO:0005829)
- PiNMT (Picrinine-N-methytransferase): located in, IDA PMID:35166361

N-methyltransferase activity (molecular function, GO:0008170)
- PiNMT: enables, IDA PMID:26848097

alkaloid biosynthetic process (biological process, GO:0009821)
- PiNMT: involved in, IDA PMID:26848097

vindoline biosynthetic process (biological process, GO:1900985)
- PiNMT: involved in, IDA PMID:26848097
